# hyphal growth

Organism: Aspergillus nidulans FGSC A4
Source: Gene Ontology annotations
Aspect: biological process
Evidence codes: IBA biological aspect of ancestor; IGI genetic interaction; IMP mutant phenotype

Growth of fungi as threadlike, tubular structures that may contain multiple nuclei and may or may not be divided internally by septa, or cross-walls.

Genes annotated directly (24):
- ANIA_03112 (protein ugmA): acts upstream of or within, IMP PMID:21693196
- ANIA_04570 (protein rtfA): acts upstream of or within, IMP PMID:22783880
- ANIA_06037 (glucose-6-phosphate isomerase): acts upstream of or within, IMP PMID:16798030
- ANIA_06533 (protein hypA): acts upstream of or within, IMP PMID:9504915
- ANIA_07077 (uncharacterized protein): acts upstream of or within, IMP PMID:19443549
- ANIA_08021 (protein vmaA): acts upstream of or within, IMP PMID:14993324
- ANIA_08862 (myosin 2): acts upstream of or within, IMP PMID:22359575
- ANIA_10647 (cytochrome P450): acts upstream of or within, IMP PMID:15465388
- ANIA_10853 (uncharacterized protein): acts upstream of or within, IMP PMID:14998529
- aspA (septin aspA): acts upstream of or within, IMP PMID:19949047
- aspB (septin aspB): acts upstream of or within, IMP PMID:22247265
- bud32 (serine/threonine protein kinase BUD32): acts upstream of or within, IMP PMID:23104571
- chsB (chitin synthase class II): acts upstream of or within, IMP PMID:19411617; IMP PMID:8953267
- chsC: acts upstream of or within, IGI with AspGD:ASPL0000065260 PMID:18651309
- csmA: acts upstream of or within, IMP PMID:10368147
- csmB (protein csmB): acts upstream of or within, IMP PMID:16468983
- csnE (protein csnE): acts upstream of or within, IMP PMID:12864854
- hymA (Mo25 family protein hymA): acts upstream of or within, IMP PMID:8969518
- mesA: involved in, IBA | acts upstream of or within, IMP PMID:15155805
- plkA (protein plkA): acts upstream of or within, IMP PMID:22140227
- pmt2 (dolichyl-phosphate-mannose-protein mannosyltransferase pmtA): acts upstream of or within, IMP PMID:19666781
- pmt4 (dolichyl-phosphate-mannose-protein mannosyltransferase): acts upstream of or within, IMP PMID:19666781
- rhoA: acts upstream of or within, IMP PMID:14643255
- sur2 (sphingosine hydroxylase): acts upstream of or within, IMP PMID:17409079

Identifier: GO:0030448
Synonyms: formation of symbiont invasive hypha in host; formation of symbiont invasive hypha within host; formation of symbiont invasive hypha within host during symbiotic interaction; invasive hyphal growth; symbiont invasive hypha formation within host
Parent terms: is a filamentous growth
